ribose phosphate diphosphokinase complex
Homo sapiens, Gene Ontology annotations

A protein complex having ribose phosphate diphosphokinase activity.

Identifier: GO:0002189
Synonyms: phosphoribosylpyrophosphate synthetase complex; PRPP synthetase complex
Parent terms: is a transferase complex, transferring phosphorus-containing groups
Aspect: cellular component
Evidence codes: IBA biological aspect of ancestor

Genes annotated directly (2):
- PRPS1 (phosphoribosyl pyrophosphate synthetase 1): part of, IBA
- PRPS1L1 (phosphoribosyl pyrophosphate synthetase 1 like 1): part of, IBA
